Organism: Schizosaccharomyces pombe
Source: Gene Ontology annotations
Aspect: cellular component
Evidence codes: EXP inferred from experiment; IDA direct assay

Genes annotated directly (4):
- klp5 (kinesin-8 family plus-end directed microtubule motor Klp5): is active in, IDA (existence overlaps mitotic interphase) PMID:11739790
- klp9 (kinesin-6 family microtubule motor protein Klp9): is active in, IDA (existence overlaps mitotic anaphase B) PMID:19686686; IDA (existence overlaps mitotic telophase) PMID:19686686
- klp6 (kinesin-8 family plus-end directed microtubule motor Klp6): is active in, IDA (existence overlaps mitotic interphase) PMID:11739790
- ase1 (antiparallel microtubule cross-linking factor Ase1): is active in, EXP PMID:36980258

Further genes annotated to more specific terms (2):
tip1, mal3

GO term: post-anaphase microtubule array
A cytoskeletal part that consists of an array of microtubules and associated molecules that forms at the end of anaphase, and in which microtubules are nucleated from an equatorial microtubule organizing center.
Identifier: GO:1990295
Synonyms: PAA; post-anaphase array
Parent terms: is a cellular anatomical structure; part of microtubule cytoskeleton
Child terms with annotated genes: post-anaphase array microtubule (3)
